GO term: mitochondrial seryl-tRNA aminoacylation
Species: Saccharomyces cerevisiae S288C
Database: Gene Ontology annotations
Description: The process of coupling serine to seryl-tRNA in a mitochondrion, catalyzed by seryl-tRNA synthetase. In tRNA aminoacylation, the amino acid is first activated by linkage to AMP and then transferred to either the 2'- or the 3'-hydroxyl group of the 3'-adenosine residue of the tRNA.
Identifier: GO:0070158
Parent terms: is a seryl-tRNA aminoacylation; is a tRNA aminoacylation for mitochondrial protein translation
Aspect: biological process
Evidence codes: IBA biological aspect of ancestor; IGI genetic interaction

Genes annotated directly (1):
- DIA4 (putative serine--tRNA ligase DIA4): involved in, IGI with UniProtKB:O82110 PMID:11747308; IBA
